Organism: Homo sapiens
Source: GenCC gene-disease validity submissions

Genes (1):
- AXIN2 (axin 2): definitive (autosomal dominant, Ambry Genetics); definitive (autosomal dominant, ClinGen) PMID:9554852 PMID:11017067; strong (autosomal dominant, Labcorp Genetics (formerly Invitae)) PMID:15042511 PMID:16941501; strong (autosomal dominant, PanelApp Australia)

Disease: oligodontia-cancer predisposition syndrome
Identifier: MONDO:0012075
